# ZNF324 (zinc finger protein 324)

Organism: Homo sapiens
Source: ChEA3 tissue library, endocrine glands
Content: genes co-expressed with the factor in samples of this tissue

Co-expressed genes (300):
ZFYVE1, GPR3, ZNF433, NCR3LG1, ZNF441, SOCS4, RCOR1, ZBTB11, MTND4P32, KLHL26, RAB8B, RPL7AP65, NEU1, SRPK2, RBM15, MCM7, BRAP, CELF1, ZNF887P, MTND5P26, ZNF35, NUP153, RP4-814D15.1, CHD1, RALGAPA1P1,
NUFIP2, MAGEA12, NUP58, RRAGD, LAMP2, CFHR3, KLHL11, MAGEA2, ARHGAP5, KLHL25, CTD-2540L5.9, MKLN1, MAGEC2, XKR6, HBP1, ARL5B, DYRK3, RASAL2, ZNF473, YWHAG, CTBP2P8, RBL1, MAGEA2B, RP11-1070B7.2, RBM27,
WDR49, ZNF878, YES1, IFRD1, MTCYBP32, RP11-272L13.4, ALKBH1, SHOX2, RPL21P121, MAGEA3, ZNF800, HMGB1P14, VGF, KIF24, RLF, CTD-2561J22.2, GNG12, ODC1, BAZ1B, TMEM38B, GPNMB, TAF9, ZNF625-ZNF20, THAP12P3, MTPN,
PWWP2A, CBL, AC073091.2, TRMT61A, LCORL, RBM24, PTGS2, HIF1A, GAPVD1, LIN54, MAGEA1, SUCLA2P2, CSAG1, AC004980.7, PPP1R15A, ILRUN, PSEN1, AC004980.10, TET1P1, ZNF367, ZNF654, ELL, RPRD1B, SLC19A2, MFAP3,
RAD18, SGPP1, RNF114, USP36, SYT1, AMD1, SLC39A14, RAD17P2, FAM111B, FERMT2, RP11-30H9.1, PNRC2, PPM1AP1, PI4K2A, ZNF680P1, RP11-393I2.2, ULBP3, HDGFL1, PLEKHF2, CDK2, RP11-959I15.1, CDC25A, GLA, KPNA4, ZNF627,
YTHDF2, PVR, SRFBP1, LSMEM1, PUM1, HACD2, ADAM20, ADCY10, PTGER2, RBBP5, COX6A1P2, ATAD2, KRT18P54, RP11-18B3.2, KLHL15, RRN3, B3GNT5, POLR3D, RP11-1070B7.3, XRCC3, ZNF695, MTATP6P19, ZNF146, RP11-235P11.1, SLC35A2,
SMURF1, VCX3A, RHOQP1, M6PR, ZNF44, MAGEA9B, BRAF, HBS1L, PTAR1, AC002075.3, HNRNPMP1, E2F1, MAD2L2, ZNF530, CCNT1, ZNF844, PAGE2, KYAT1, DTL, CHD8, VMA21, ZNF317, ARL13B, TUFT1, RP11-330M2.4,
MARK2P8, PNP, CA9, TMEM201, ARRDC4, CEND1, MXD1, PSMD8, ZNF398, KCTD7, RP11-225N10.3, ZSCAN20, FRAT2, WNT16, SCML1, SLC3A2, TRPC4, RP11-767N6.2, TIPARP, C4orf46, TOP3A, INSYN2A, TOR1B, AKAP9, HRK,
MYH13, ZBTB34, FBXO33, SLC6A8, PANK3, EZH2, RP11-753G20.2, NPM1P19, PHB1P12, HASPIN, PAQR3, SDCBP, OCLM, RPS6KA3, ADAM21, AGFG1, C9orf153, CD70, ATG14, FANCB, GCNT1P2, OR2L1P, EPHA5, HECTD2, EAF1,
ZNF670, E2F3, VAPA, TET3, NPAT, CBX5P1, AOC2, SEC61A2, ARRDC3, SLC9A6, MTCO2P19, RHEB, GEM, PAICSP1, ZNF155, ZNF644, RP11-406H23.5, ADNP2, DOHH, RPL23AP30, RELT, VCX3B, SIRT1, ZNF300, CTD-2410N18.5,
MEX3D, ONECUT2, ZBTB21, SERPINB2, RP11-392O18.2, TCF24, PPM1D, PDHA1P1, SP4, CRYZP1, TLCD3A, ETF1, VCPKMT, DIPK2A, HES4, VPS18, SENP1, GAS2L3, RP3-407E4.4, SAR1A, FOXD1, PPP1R12A, RP3-406C18.2, OTOGL, KHDRBS3,
RLIM, CXADR, TFRC, LEMD3, NBPF26, CLCN5, AHR, KLF10, SRP72P2, TTI1, ZC3H12A, MYSM1, DDX20, ZNF805, CDKN2AIP, REV3L, VDAC1P12, KLHDC10, SCYL2, GCNT7, ERF, MIPEPP1, AC006539.3, RP13-228J13.8, ZBTB10
